Organism: Drosophila melanogaster
Source: FlyBase phenotype annotations (phenotypic class, or the anatomical structure affected)

Genes whose perturbation gives this phenotype (1):
- bi (bifid): bi<omb-282> PMID:11795937

Phenotype: adult abdominal segment posterior compartment
Any adult segment posterior compartment (FBbt:00111574) that is part of some abdominal segment (FBbt:00000021).
Identifier: FBbt:00111595
Parent terms: is a adult segment posterior compartment; part of adult abdominal segment
